Disease: North Carolina macular dystrophy
Species: Homo sapiens
Database: DisGeNET, all sources
UMLS: C0730294
Class: Disease or Syndrome

Score 0.3 or more (1):
DHS6S1

Score below 0.1, mostly text-mined (9):
MCDR1 PRDM13 IRX1 MCDR3 ABCA4 CCNC DNASE1 ERG IMPG1
